# endothelial tip cell fate specification

Organism: Sus scrofa
Source: Gene Ontology annotations
Aspect: biological process
Evidence codes: IEA electronic annotation

The process involved in the specification of identity of an endothelial tip cell. Once specification has taken place, a cell will be committed to differentiate down a specific pathway if left in its normal environment. An endothelial tip cell is a specialized endothelial cell localized to the leading edge of an angiogenic sprout that senses extracellular signals and guides the directed growth of blood vessels.

Genes annotated directly (1):
- DLL1 (delta like canonical Notch ligand 1): involved in, IEA

Identifier: GO:0097102
Synonyms: angiogenic tip cell fate specification
Parent terms: is a blood vessel endothelial cell fate specification; part of sprouting angiogenesis
